protein/peptide accumulation: increased (sodium chloride)
Saccharomyces cerevisiae S288C, Saccharomyces Genome Database phenotype annotations

Parent terms: is a protein/peptide accumulation: increased

Genes whose perturbation gives this phenotype (1):
- NET1 (Net1p): unspecified, classical genetics, metaphase-block release, increased hyperosmotic stress-induced Rad52p foci formation in metaphase-synchronized cells PMID:32265285
